Organism: Homo sapiens
Source: Alliance of Genome Resources disease annotations
Evidence codes: IAGP association of genotype and phenotype; IEA electronic annotation

Associated genes (1):
- OTOF (otoferlin): implicated via orthology, IEA based on Otof (Mmu) | implicated, IAGP PMID:22906306; IAGP PMID:22575033; IAGP PMID:14635104; 6 more

Disease: autosomal recessive nonsyndromic deafness 9
An autosomal recessive nonsyndromic deafness that is characterized by prelingual onset with usually severe to profound, stable hearing loss and has material basis in mutation in the OTOF gene on chromosome 2p23.
Identifier: DOID:0110535
Synonyms: AUDITORY NEUROPATHY SPECTRUM DISORDER; autosomal recessive deafness 9; AUTOSOMAL RECESSIVE NONSYNDROMIC HEARING LOSS 9; DFNB9; NEUROSENSORY NONSYNDROMIC RECESSIVE DEAFNESS 9; NRSD9
Parent terms: is a autosomal recessive nonsyndromic deafness; is a Auditory Neuropathy
